# ccr4-not complex

Organism: Homo sapiens
Source: Harmonizome dataset COMPARTMENTS Text-mining Protein Localization Evidence Scores
Set type: cellular component
Association: protein-cellular component associations from automated text-mining of biomedical literature
Measurement: association by text-mining

The evolutionarily conserved CCR4-NOT complex is involved in several aspects of mRNA metabolism, including repression and activation of mRNA initiation, control of mRNA elongation, and the deadenylation and subsequent degradation of mRNA. In Saccharomyces the CCR4-NOT complex comprises a core complex of 9 proteins (Ccr4p, Caf1p, Caf40p, Caf130p, Not1p, Not2p, Not3p, Not4p, and Not5p), Caf4p, Caf16p, and several less well characterized proteins. (Gene Ontology, GO_0030014)

Genes (74):
CNOT1 CNOT7 CNOT6 CNOT3 CNOT6L CNOT8 CNOT4 CNOT11 DEDD CNOT2 TOB1 CNOT10 BTG4 PARN NANOS2 CHAF1A PABPC1 BTG2 UBE2D2 YTHDF2 DDX6 NOCT GIGYF2 BTG3 ZFP36L2
NANOS3 NUFIP1 PUM1 YTHDC1 IGF2BP3 TOB2 EIF4G1 EGOT NANOS1 ZFP36L1 PUM2 IGF2BP2 PRPF31 POLR2G SMG6 TBP BTAF1 FGD1 APTX POMP RRN3 HOXA1 NME1-NME2 IGF2BP1 MAML1
UBE2K UBE2S COX17 LSM1 CAND1 LARGE1 MSMB DCC CDC73 SNRNP200 PCLAF NME2 UPF1 PRMT1 NGDN SUPT5H MYH2 RRM1 CASP4 HDAC5 EIF4E TAF8 UBE3A ATN1
